Disease: polycystic kidney disease 2
Species: Mus musculus
Database: Rat Genome Database disease ontology annotations
Description: A autosomal dominant polycystic kidney disease that has material basis in autosomal dominant inheritance of mutation in the PKD2 gene on chromosome 4q22.1.
Identifier: DOID:0110859
Synonyms: adult polycystic kidney disease type 2; adult polycystic kidney disease, type II; APKD2; PKD2; polycystic kidney disease, type 2; polycystic kidney, type 2 autosomal dominant disease
Parent terms: is a autosomal dominant polycystic kidney disease
Evidence codes: IAGP association of genotype and phenotype; ISO sequence orthology

Genes annotated directly (2):
- Pkd1 (polycystin 1, transient receptor potential channel interacting): ISO from ClinVar PMID:25741868
- Pkd2 (polycystin 2, transient receptor potential cation channel): IAGP from MouseDO; ISO from OMIM; ISO from ClinVar PMID:10023895
